Set: SP in rostral midinferior temporal cortex (area 36)
Species: Homo sapiens
Database: Harmonizome dataset Allen Brain Atlas Prenatal Human Brain Tissue Gene Expression Profiles
Set type: tissue
Association: gene-tissue associations by differential expression of gene across tissues
Measurement: gene expression by microarray

High expression (1550):
LINC02907, DRD3, SH2B1, HDGFL3, RIPPLY2, GORASP1, SLA2, DNAJB14, ZNF699, MARK1, FAM151B, SYCP3, ATRNL1, IBTK, CLIC3, LRIF1, LRP1B, ANKRA2, HECTD2, LOC642929, REV1, APOC3, ZNF786, KLHDC1, CCSAP,
CNTD1, RAB14, PRR23A, ZFP37, ANKRD36C, BDP1, TRIT1, MAP10, YIPF5, LOC283861, SCN3A, GPRIN3, SCAMP1, SDAD1, NAV3, NETO2, IGFL2, TBC1D23, ARID4A, ZNF441, CEP57, CRPPA, TRAPPC6B, ATRX, SERPINE3,
KLHDC2, NT5C3A, LNX1, APPL1, GNG2, DCK, TAS2R19, ZNF81, LOC100130507, NABP1, ATP4B, ARL14EP, DHX15, ZFR, TRIM23, SACK1B, ZBTB8A, TBK1, KRTAP20-3, TENT4B, STX3, PRKCI, RAPGEF6, USP32P2, CYP2R1,
ANKRD12, KRTAP4-4, ANKRD49, UBR3, ANKRD13C, ZNF740, SAMTOR, ARG1, MTMR7, FYTTD1, GJD3, TRAPPC8, USP33, C2orf69, PMS1, MEIOC, MYB, FCHO2, TNFAIP3, ACBD4, ZNF547, ANKRD46, PPP3CA, ANKRD36BP1, ANKRD36B,
ALKBH8, ACBD3, ZNF302, HOMER1, KBTBD6, NEXMIF, LOC644450, ATP13A3, CAMSAP2, DHX36, DPPA3P2, RASA2, LEMD3, EXOC8, SLC35E4, LARS1, MORC3, RELCH, DMXL2, AK9, NKAIN2, LCE1F, RAP2A, LINC01465, MTHFD2L,
DCAF4L2, PRKAB2, TSLIG3B, GABPB1-IT1, NSUN2, ZBED8L, MAP2, PSMG4, FOXD2-AS1, ACTR6, LEKR1, LMO3, GJB7, EBAG9, LOXHD1, GNPTAB, ASNSD1, CLDN12, SCAND3, FLJ40288, CERS6, KCNQ5, PRKACA, KHDC3L, PRRC1,
OSBPL8, ZNF518B, VAPA, TNFRSF10D, SMA4, ZBTB44, NUP50, BMPR2, ZNF607, HYCC2, DMGDH, ARL15, CCDC82, NAMPT, TAS2R7, DMTF1, CAMK2D, TMEM171, ITSN2, SLC30A7, PDZD8, NBEA, FBXO45, FLJ20518, GRK4,
ANAPC4, MOB1B, ZNF449, BRWD1, RASA3, TBC1D15, SLC26A4, GOPC, TMEM128, HES2, CEBPZ, DCP2, ZFAND1, TMEM192, NEMF, RUFY2, TRHDE, CUL5, TRAPPC10, GOLGA8A, PPP1R8, TCEAL1, CSAD, CXCR1, RSBN1L,
CREBZF, CHM, FMN2, OR3A2, SEC62, ARHGEF12, SLC8A3, DUSP12, ERGIC2, NAA30, ZFP1, ZNF12, LINS1, SRSF11, ANKRD36BP2, ZNF347, GRK3, ZNF638, CWC15, HPS3, CCDC144A, ADO, N4BP2L2, CHML, MRPL42P5,
AVPR1A, CAMSAP1, FAM135A, CUL3, SEL1L, ZNF222, SLC25A5-AS1, ZNF667, OR6N2, USP37, PRICKLE2, MTMR6, DHX29, RBP3, TIA1, MAP4K3, NFIC, AASDH, PURG, UBQLN2, LYPLA1, DCLK1, SNX4, GRB7, CLK4,
TSSK6, PIK3CA, TAS2R43, ZNF385B, ATP7A, EIF1AX, TYSND1, YPEL5, COL19A1, SNX9, DPP10, C3orf80, GLMN, TTC33, C11orf58, CACNB2, AGTPBP1, SUB1, PEX3, TSNAX, PSMA3-AS1, BMS1P1, PTGS2, SNRNP48, SESN1,
GEMIN2, UBE3A, CNTNAP3P2, ADGRB3, RGS17, XPA, ZUP1, TGM1, PPM1B, MAP4K5, BCL2, FGF7P3, ABCE1, CCDC88A, SLC1A7, LRCH2, F8, CCDC112, CACNB4, FBXO28, DDX10, ERLEC1P1, SLC4A10, MTF2, CNOT7,
SMG1, KIAA1217, AMD1, USP14, SPAG4, SLC38A1, PIK3CB, TRPV4, ARCN1, AKAP10, KRTAP21-2, CRBN, TAF2, LOC647030, G2E3, CPEB4, PCDHA9, OR10Q1, GNPNAT1, FBXW7, WASL, SPIN1, SCAF8, PIK3R1, C1orf52,
TET3, RNF175, DEFB132, HMGCLL1, ZNF365, BTBD2, ZNF140, STXBP3, CEP295, ERLEC1, ARB2A, SH3YL1, HOOK1, DPY19L2P3, ZRANB2, ADGRD2, TLR2, ANKRD20A9P, EDRF1, PGBD2, ZNF45, FAM161B, C8orf44, PEX1, FIBCD1,
TM4SF4, SLF1, ZNF654, RGPD8, ZCCHC2, SMPX, ZNHIT3, ZHX1, MSL3B, LY75, NUDT11, SMIM13, SPTY2D1, FOXR2, ZNF75A, TTLL7, ATP2A2, CNOT6L, ADGRL3, CDH10, ALG6, SLMAP, VNN1, AP5M1, ARMCX5,
TMEM135, TMX3, CCDC91, NCEH1, RAMP2-AS1, THAP12, CXADR, SEC24D, OR3A1, LMBRD2, UBE2W, SENP6, MATR3, ANKRD10, RAB27B, CHL1, TARS3, EFCAB7, BNIP3L, DPY19L1P1, APOBEC4, DLG1, ZYG11B, TMEM187, POMK,
GUCY2D, CCSER2, PLEKHA5, MST1R, SERINC1, ASPH, COPS2, CLCN1, PHTF2, GPM6A, MMP16, FBXL17, RXFP1, FAM171B, LONRF1, NORAD, MPO, SPATA31F3, NUDT19, ENOPH1, TTC21B, SENP8, GRIA2, ANKRD20A8P, DICER1,
BCLAF3, EXOC6, ATP2B1, ACKR3, MED13L, RPS6KB1, SMCHD1, SEMA6D, AMZ2P1, CEP290, KBTBD7, CELF5, GPR139, ADAM30, RBM34, SNORD81, HLTF, ENTREP2, CMPK1, TDG, MTMR9, AP2A1, PDE7B, PSMC6, CEP63,
RPRD1A, TAF9, ZDHHC21, FLACC1, LMBRD1, CCDC186, SLC33A1, RBM26, SEC24A, CRY1, CCDC122, G6PC3, DDHD1, CLK1, RWDD3, EXOC1, GPR37, GSKIP, BCL2L15, KLRD1, UBE2B, ICE1, PRINS, CYP4F8, FSD1L,
FERRY3, DNASE1, SGIP1, SULT4A1, PRORSD1P, CASP8AP2, ZNF644, FYRD1, SLC7A5P2, GLYAT, LCA5L, BICRAL, CDKL3, AMN1, LYRM7, UBXN4, RSL24D1, ZC3H12B, SMC6, OGA, TIGD7, ESCO1, ZNF800, LOC100130987, CPEB2,
IARS2, WDR11, GTPBP8, MON2, TRIM52, PYROXD1, ZNF543, TOMM20, DKK1, KIDINS220, SPATA31E1, UBE2Q2P1, ZNF280D, DYRK2, OMG, ZNF215, PRF1, FAM81A, ZDHHC18, ANKRD30BL, PSIP1, FAXC, C1orf74, ZNF148, GLRX2,
XK, KRTAP9-3, ABI3BP, CPSF6, WDR47, MRPL1, ZNF26, NPR3, AP4S1, ANKRD20A13P, SLFN12L, MARCHF7, RIOK1, CPA4, SLC35E3, KPNA5, TATDN1, FMR1, UBLCP1, MIER1, RCHY1, RSF1, YEATS4, APIP, PPM1A,
TBL1XR1, RTF1, IFIT5, RAP1A, PDE4D, ARFGAP3, NEK1, CYP2U1, CYRIB, PGBD1, HSPA13, PTBP2, FBXW2, ZNF75D, CYP26C1, BARX1, FAM217B, STAU2, DPYD, ARHGAP5, UBE2K, ITCH, IDO2, IL37, GLRA3,
OTUD4, COPB1, GLIS3-AS1, ZC3H15, KRTAP12-4, FAM225B, DMP1, ACAP2, CLIC2, PTPRU, PHF14, UMODL1, ZNF486, ZNF333, BTAF1, HAS2, RNF19A, ANKRD20A5P, LTN1, CDC50A, EEF1B2, RWDD2A, PHOSPHO2, PRDM10, SERTM1,
LOC729222, ATG5, GIP, DOCK9, KLHL23, SPRYD4, CTDSPL2, RC3H2, LPGAT1, SLAIN2, RC3H1, ANKRD30BP2, NECAB1, ZZZ3, SLC35A3, ZFC3H1, AGO4, YTHDC1, ADCYAP1R1, ZNF534, DMAC1, PIAS2, TM9SF3, BRMS1L, FNBP1L,
LRP12, TRNT1, BCLAF1, ZNF624, KLK6, TBCEL, WDPCP, LRRC8B, MIMS1, LOC100130700, DMRT2, MKRN1, LOC100133299, FGF14, PDP1, WAC, PTPRR, KCNJ3, CCDC85A, SPATA19, BLTP1, GUSBP1, DSG1, ADGRF5P2, LINC01530,
DCAF13P3, PRAME, GFPT1, SON, SMIM14, LINC00305, IL18RAP, HDIP1, LRRC3, ARL5A, STK4, KATNBL1, CP, SS18L2, SNX14, ZNF181, PLAA, CCP110, ACVR2A, CNGB3, AKAP11, CDKL2, FHIP2A, GRIK2, PCDHGB5,
PDS5B, CNTNAP3, TUB, ZNF415, DNAJC25, MC4R, NKAPL, MGAT4C, FOXB2, THAP2, ZC2HC1A, C2orf80, ARMC1, POLK, LRPPRC, GRIA1, THUMPD1, VTA1, COL7A1, HCFC2, TGM6, EIF1B, LRRC40, OR9Q2, RSL24D1P11,
SUGT1P3, TAFA2, OR2M7, PPIL6, PRRC2C, TAS2R46, CDKN2AIP, MFN1, MIB1, HCRTR2, ABCD2, NUDCD1, FAM20B, SRPK1, SEC24B, SEMA3A, CIPC, GRPEL2, TTC1, CLHC1, ZNF420, SLC44A5, TBC1D12, PPP1CB, LAMTOR3,
YY1P2, SLC35G1, EPHA7, ANKRD20A12P, BCAS2, HYMAI, AASDHPPT, BMI1, MBIP, PRAMEF7, ERCC6L2, UBA6, RPF2, TNKS2, ARHGAP32, OASL, ZNF408, PHAX, IFTAP, ANKS1B, PLXNC1, PCDH10, MOB4, PDHX, SACS,
TSPYL4, CLVS2, TADA1, ORC4, NAA35, CCPG1, RB1CC1, CFAP97, DNAH5, C6orf141, RNFT1, TNNI3K, PUS7L, SMG1P5, SMARCAD1, DYNC2LI1, PDE8B, DAAM1, LYSMD3, PLAC8L1, SMG1P1, RUFY3, WDFY3, CYP27B1, DRD1,
HEATR5B, CTSG, DKFZP586I1420, OR7E5P, MIR137HG, ZNF791, NDUFA5, HDAC9, GDA, LOC646976, ZNF711, SNAP91, NDFIP1, NDUFS5P7, LOC100128416, BET1, PAIP1, CCL21, CDC5L, CNOT6, FRA10AC1, TRIM10, RFX7, FAP, HIVEP3,
ODF1, CHPT1, PDIK1L, LOC284242, QSOX1, GFM2, PWWP2A, BTBD1, RETREG1, ATG12, SORCS3, DIS3, FAM185A, ZNF565, GK5, VPS29, PIGY, COX16, CDC37L1, LRRTM4, GPR3, NAP1L2, PPP1R2, PHF6, KIAA0408,
KMT2E, KNG1, COP1, ZBTB41, BRINP3, FBXW10, ANO3, OSGIN2, IKBKE, SBDSP1, RNMT, CD1A, RAPGEF2, RIMKLB, VEZT, IER3IP1, KLHL2, SMARCA1, TMEFF1, YTHDF2, NDUFS5, CETN4P, CHORDC1, DLD, GCC2,
NOP58, FUT7, PPP2R5E, LOC100131289, CCDC90B, GRIA3, DAAM2, ZNF583, NDUFS4, RHNO1, ABCC12, STXBP5, CDC40, ZNF285, SELENOT, GPR65, MYL7, MEOX2, CXorf58, NDUFB5, ERC2, PSMA2, PPTC7, NUCKS1, POTED,
RNF103, FAM174A, SLC25A46, VASH2, SLC39A2, TGS1, DENND4C, NRSN1, ADSS2, RALGAPA1, CWC22, PRPF38B, NAP1L3, MBLAC2, SVBP, ZCCHC10, DNM1L, HERC4, TLL1, LOC442517, PAEP, BTBD10, ZNF37A, ART3, XRN1,
THOC7, RNF145, H1-6, KRIT1, SLC66A3, EIF2B3, CHMP5, CDK9, UTP23, TLCD4, KRTAP19-6, PNPLA8, MTERF1, BLOC1S6, SMN2, ASXL3, CRMA, YY1, CEP57L1, NAT16, TRIM50, ISCA1, NPBWR2, MATCAP2, SLED1,
MTPN, PPP2R3A, ZMYM2, B3GALT2, C5AR1, TIPRL, CES4A, G3BP2, VPS41, NRCAM, MGAT1, LCOR, MTRR, CSNK1G3, SUGT1P1, TMEM167A, TSPAN13, PZP, RYR3, OPA1, KIF2A, CORT, HHLA1, COMMD6, LOC389332,
MKX, GOLT1B, WBP11P1, PPP1R12A, DKFZP434F142, PUM2, OR8G1, CAPZA2, LINC00588, NHLRC3, NMRK2, CCNC, SMAD4, EIF1AY, ALAD, PCDH1, ZNF596, TAS2R50, PHACTR3, DOP1A, NT5DC3, MS4A15, PLRG1, GOLGA4, EIF2AK2,
NECAP1, TRANK1, CEP78, ODF2L, FGF13, CNEP1R1, PALS2, EIF2S1, CA7, WDR44, LOC100288929, FGD2, PSMA4, RAPGEF5, CNTN3, TOMM70, TNFRSF17, ATXN10, CLCNKB, PCM1, FOXD4L4, CASQ2, ADAM32, SULF1, SYN2,
LOC653602, RABGAP1, MRPS18C, GYS2, EIF5, GCLC, ZNF236, JMY, GGT8P, RHOT1, EIF3J, ZNF573, NUCB2, SH3RF3-AS1, ANKRD20A3P, CDH2, RINT1, PEX11A, THAP5, NRXN1, ZNF605, HS3ST3B1, ZNF770, ZNF248, HSF2BP,
TAF1D, SOWAHC, SUZ12, JAK2, CHD3, C6orf58, TBX10, CDK8, PJA2, DSE, C1QTNF8, LOC100506282, LRRK1, ANHX, RIF1, KHDRBS3, FBXO25, UCHL5, FAM153A, PPFIA2, RAP2B, KLF3-AS1, NOL4, FBXO3, VPS13C,
UTP3, ARMCX3, FAM184A, CCAR1, ZNF597, RALGPS2, PLXND1, SMC3, HSF4, KSR1, FRMD4A, PPIG, EGR3, RGS2, PPHLN1, CMAS, DACH2, RAET1E, HMGB1, NR4A2, EPHX4, OR2AK2, HACD2, TSPAN16, CPNE6,
EFNA2, ADAMTS19, SMIM11, CLASP2, MICU3, MAN2A2, ZNF354B, DHX33, USP26, ZNF254, ZNF281, LNX2, ZNF546, SBDS, FUT9, ARMH4, ATG14, TSHZ1, VRK1, UFL1, EYA4, LINC01312, PIEZO2, CLECL1, IGFBP3,
SKIC3, TMEM41B, ANKAR, RPRML, TFAM, POU6F2, METTL6, USP47, RALGAPA2, C3orf38, SLC14A2, FAM153B, DPY19L2, L2HGDH, ZBTB21, TRAM1L1, HMGN4, TRIAP1, PCLO, GPALPP1, ZNF578, CYB5R4, SEPTIN14, ZNF484, LOC646127,
KRCC1, LOC440461, CNOT8, GLE1, TPK1, ZFP2, VPS26A, C2CD3, TRMT1L, ZCCHC7, KIAA1586, PPP1R2B, SH3GL3, EPHA5, RIOK3, ZNF610, KIF21A, WWP1, CCDC144NL, GPR22, GPR173, CD1D, NIPSNAP3B, UBA5, ADTRP,
MYRIP, CCDC148, DYNC1I2P1, MRPS35, FCF1, COX20, KCNE2, PSD3, ZFYVE28, SCN2A, NEURL1B, LGALSL, EZH1, ADAT1, KLHL32, CTAGE1, SPART, ARID4B, ZMYND11, MAP3K8, C11orf21, IFT70A, OBSCN-AS1, FAM3C, RPS6KL1,
UAP1, GAS5, PRPS2, STARD6, SLC30A9, MRPS6, MTSS1, POLR3A, ATP5MJ, DYNC1I2, GALNTL5, NR0B2, ARL17B, SLC25A30, RBAK, SEC23IP, SMIM43, SLC37A3, TASOR, ARSK, PCDHGA8, RLN3, TDP2, TAS2R31, NRG3,
ZBTB35, RPS24, WNT3A, STARD5, SLC39A6, PKIA, TAS2R60, SLC6A15, GPLD1, MPP4, ZNF280B, TMPRSS9, SLC30A4, PEX7, SIRT1, KCNE4, ZNF655, SRP9, LHFPL3, AKAP9, ECHDC1, GAST, SMG1P2, THAP6, CREBRF,
ZNF177, ORC5, CLPX, TOMM7, TAF11, WDR36, NARS2, PFDN4, DDI2, LINC02914, ADAMTS10, PLEKHG7, SPIN3, TM9SF2, SPDYE1, GBGT1, RAB6A, ZC3H6, OR8B3, SNX16, MTREX, NDFIP2, TSPEAR-AS2, SLU7, TMEM50B,
NUDT12, ZNF529, TTLL10, KLHL8, DUSP5P1, VAX2, ATP6AP2, LOC729722, ABHD10, TSC22D1, CEP170, ATR, CCN2, ANAPC13, SC5D, DIRAS3, METAP1D, ETF1, MED23, DMXL1, CYSLTR1, ERP44, COL12A1, ZSCAN26, RASAL2,
LRRN4CL, YPEL1, RAB41, FGF12, MEPE, MAPK6, FAM169A, ZNF155, XAB2, ONECUT1, ASTN1, LETMD1, CRISP2, SLC35D4, THAP1, KPNA3, RPS8, KLHL41, CHRNB3, SVOPL, PAQR3, GUSBP11, TARBP1, NDUFAF5, GOLGA5,
EZHIP, PPARG, ATAD2B, MITD1, PIGF, DENND6A, EXOSC9, SLC35A1, LINC00479, VBP1, FOXN2, ZNF738, DNAJC3-DT, TXNDC9, MMGT1, KRABD4, ZNF436-AS1, ELOVL3, PALB2, C5orf24, PFKFB3, SLC2A13, C18ORF21, RRP15, MAP3K21,
OR6K2, FAM170A, CXADRP3, TWF1, STKLD1, BIRC2, RMDN2, CUL2, RPS3A, TMEM38B, PTEN, ABHD17C, ZNF540, RPL21, TMEM168, SLC24A1, LINC01140, CMAHP, PRPF39, SNHG28, TSPAN32, BOD1L2, THSD1, MARCHF1, GGNBP2,
ZFP41, ANO5, DCTN4, TRAK2, RNASE7, GUCY2F, ERCC4, SLC30A2, SHOC2, DGCR8, GAL3ST4, PPP2R5A, OCLN, GOLGA8O, RUBCNL, ZNF396, EMC1, TUSC3, LAT, FAM234B, C10orf88, WDR26, AADAC, ZNF23, CD200,
LIG3, FRMD6, FCRLB, CAPN7, KLHL1, PELI1, PPM1K, CSF1, CCDC62, AGRP, SMPDL3B, TXNL1, ACSL3, B3GNT2, BRD10, MST1P2, NBN, TRPC6, MTX2, FBXO40, TAF1B, GPAM, ANKRD20A11P, PCDH11Y, BLOC1S2,
ZNF460, STAG3L2, DSTNP3, PLPPR4, PNISR, SUMO1P1, FBXO38, RHBDL1, ADNP2, ZMAT1, PAK1IP1, SHLD2, SMG1P7, SYCE1, LOC401805, TMEM8B, BCAT1, BCAP29, NXF2, LOC441528, DRC2, NRAS, KLHL11, PPP1R26, FOXA3,
ZNF678, NIN, CD3G, TTC14, SBNO1, AKAP7, SYT8, MMP1, PDCD4, SLC4A7, RIMS2, BRD8, SHPRH, NACAD, CD300LD-AS1, GCNT4, SYNE1, HPF1, TYW5, TMED6, ANKRD20A7P, RABEP1, MRPL35, NDUFAF7, TSC22D2,
LIN28B, C4orf50, YPEL2, USP48, AFF4, SCN9A, DAZL, TPTE, ZNF283, SYCP2L, GGT2P, ARL17A, ST8SIA4, POLR2B, LINC01116, PRKCE, COX18, USP16, SLC25A36, STRAP, SRP72, PTH2, ABHD13, TMOD2, CPVL,
TASOR2, XYLT1, GDF9, GON7, SEMA4G, LOC399900, ETFRF1, OR10W1, ZNF568, LINC02873, MIOS, TRMT61B, ARMC10P1, PTER, HIVEP2, SMG8, FAM241A, NPAT, GUSBP2, LEPR, STX12, VCPKMT, INTS13, TMEM181, CHD1,
CFAP96, TMEM267, STAMBPL1, CRYZL1, VIT, FRYL, APOBEC3H, CDC23, ZNF136, EYS, PKP1, ATG4C, TAS2R41, METTL23, TTC36, GALNT15, PLEKHF2, HSF2, IPO11, IVNS1ABP, PHF20L1, TEKT5, FGF7P6, OR52W1, RPL39,
RNF6, FAM228A, ARPP21, TOPORS, ATP2C1, TMEM161B, ME2, UQCRQ, SLC25A32, COX6C, STT3B, SLC22A31, PPP1R21, RAI2, FNDC3A, GPR21, PRKG1, MAPKAPK5-AS1, FOXE1, LIN7C, NKX6-3, NGEF, DCLRE1A, ASPHD2, LPAR6

Low expression (81):
- MOB3A (MOB kinase activator 3A)
- LAMB2 (laminin subunit beta 2)
- TACO1 (translational activator of cytochrome c oxidase I)
- GCDH (glutaryl-CoA dehydrogenase)
- RRP36 (ribosomal RNA processing 36)
- SRA1 (steroid receptor RNA activator 1)
- ILK (integrin linked kinase)
- NFATC3 (nuclear factor of activated T cells 3)
- RPN1 (ribophorin I)
- AKR7A2 (aldo-keto reductase family 7 member A2)
- CAST (calpastatin)
- HTRA3 (HtrA serine peptidase 3)
- HDLBP (high density lipoprotein binding protein)
- SND1 (staphylococcal nuclease and tudor domain containing 1)
- POLDIP3 (DNA polymerase delta interacting protein 3)
- ALDH16A1 (aldehyde dehydrogenase 16 family member A1)
- ASPRV1 (aspartic peptidase retroviral like 1)
- MKS1 (MKS transition zone complex subunit 1)
- MCM3 (minichromosome maintenance complex component 3)
- SCRN1 (secernin 1)
- SLC43A3 (solute carrier family 43 member 3)
- POLR1G (RNA polymerase I subunit G)
- ALG3 (ALG3 alpha-1,3- mannosyltransferase)
- TJAP1 (tight junction associated protein 1)
- AKR7L (aldo-keto reductase family 7 like (gene/pseudogene))
- NPRL3 (NPR3 like, GATOR1 complex subunit)
- RRBP1 (ribosome binding protein 1)
- DHTKD1 (dehydrogenase E1 and transketolase domain containing 1)
- GSTP1 (glutathione S-transferase pi 1)
- TIMM44 (translocase of inner mitochondrial membrane 44)
- PSENEN (presenilin enhancer, gamma-secretase subunit)
- SEC61A1 (SEC61 translocon subunit alpha 1)
- JPT2 (Jupiter microtubule associated homolog 2)
- SLC3A2 (solute carrier family 3 member 2)
- NCAPD3 (non-SMC condensin II complex subunit D3)
- RECQL4 (RecQ like helicase 4)
- TRIM8 (tripartite motif containing 8)
- HGSNAT (heparan-alpha-glucosaminide N-acetyltransferase)
- ARHGAP17 (Rho GTPase activating protein 17)
- FANK1 (fibronectin type III and ankyrin repeat domains 1)
- STOML2 (stomatin like 2)
- ODF2 (outer dense fiber of sperm tails 2)
- VCP (valosin containing protein)
- FAM53C (family with sequence similarity 53 member C)
- CLMB (calcimembrin)
- RTCB (RNA 2',3'-cyclic phosphate and 5'-OH ligase)
- TPX2 (TPX2 microtubule nucleation factor)
- NDUFAF3 (NADH:ubiquinone oxidoreductase complex assembly factor 3)
- SYAP1 (synapse associated protein 1)
- UQCC2 (ubiquinol-cytochrome c reductase complex assembly factor 2)
- ARHGAP1 (Rho GTPase activating protein 1)
- ACTC1 (actin alpha cardiac muscle 1)
- SLC5A6 (solute carrier family 5 member 6)
- HMG20B (high mobility group 20B)
- BSG (basigin (Ok blood group))
- JAK1 (Janus kinase 1)
- OGFOD2 (2-oxoglutarate and iron dependent oxygenase domain containing 2)
- ACY1 (aminoacylase 1)
- NHERF1 (NHERF family PDZ scaffold protein 1)
- MICOS10 (mitochondrial contact site and cristae organizing system subunit 10)
- PRC1 (protein regulator of cytokinesis 1)
- DMAC2 (distal membrane arm assembly component 2)
- COMT (catechol-O-methyltransferase)
- DRC10 (dynein regulatory complex subunit 10)
- DTYMK (deoxythymidylate kinase)
- SPAG5 (sperm associated antigen 5)
- HROB (homologous recombination factor with OB-fold)
- GNL3L (G protein nucleolar 3 like)
- CERS2 (ceramide synthase 2)
- GADD45B (growth arrest and DNA damage inducible beta)
- FLII (FLII actin remodeling protein)
- PSME1 (proteasome activator subunit 1)
- ZNRD2 (zinc ribbon domain containing 2)
- MRPL23 (mitochondrial ribosomal protein L23)
- TBC1D16 (TBC1 domain family member 16)
- VKORC1 (vitamin K epoxide reductase complex subunit 1)
- LOC389842
- DELE1 (DAP3 binding cell death enhancer 1)
- AP3S2 (adaptor related protein complex 3 subunit sigma 2)
- TMEM45B (transmembrane protein 45B)
- GGACT (gamma-glutamylamine cyclotransferase)
